Gene list: RCOR3-21632747-MESC-MOUSE
Species: Mus musculus (genes given as human orthologs)
Database: Harmonizome dataset ChEA Transcription Factor Binding Site Profiles
Study: PMID:21632747
Set type: transcription factor binding site profile
Association: gene-transcription factor binding site profile associations from low-throughput or high-throughput transcription factor functional studies
Measurement: association by data aggregation

Genes (2585):
TOR1B, KCTD1, TESMIN, IFNAR2, R3HDM4, TMEM201, INO80C, SOX18, GAN, FAM110D, ADIPOQ, ANG, TM9SF3, CASR, CABP7, GPHN, CIDEA, GJA1, MIR29A, GRPEL2, GNG2, GALNT1, KLHL3, KDM7A, SLC25A33,
EXOC3L1, SLC35C1, NODAL, TMOD3, SYN2, C2CD5, CAND2, HEG1, INHBC, COPS7A, RCAN2, OCIAD2, ANAPC5, HOXA1, AGPAT5, GRB10, SH2B2, ZNF286A, ONECUT2, GUCY2EP, MANSC1, WNT10A, NPR1, TUT7, SCG3,
STMND1, SLC30A1, EDN2, ZNF260, SLC34A1, NEFM, UCK2, TUBGCP3, CDSN, TBX3, RPS17, RELB, UNC5A, HES1, GKN1, AKR1B10, LIMK2, CADPS, BCAM, GPX7, TUBB, SLMAP, FIS1, RNF112, CCDC54,
LMO7, RPP38, PCLO, PDCD2L, PIGM, TRH, CYLD, PPP1R18, GRHL3, ZCCHC3, ACBD6, PDPN, PPP1R1B, ITGA9, TNNT1, JSRP1, DIRAS2, SCUBE1, SEPTIN8, YARS1, SLC37A1, FOXP1, PTPRVP, P4HA1, UNC5B,
MEIS2, EXD1, TSR3, POU5F1, PAXIP1, FRMD4A, AP4E1, ACTL6B, MIR365B, MIR23B, ELMO1, TRPC7, RAB3GAP2, CIITA, FBXL16, SFSWAP, SNCA, TP53I11, MYL9, NMUR2, YPEL2, GJA10, CHST1, UNC5D, KCNAB2,
UBE2Q1, NRXN1, POMT1, EDN1, FAM178B, DIAPH1, RNF220, PTCH1, CNN3, ZDHHC11, FOXK1, SCG2, MPPED1, CCDC90B, GRIK3, PDK4, PSMD9, ZBTB41, WDHD1, BLVRB, LMO1, CLIP2, SNX25, SELENOM, RPS29,
QSOX2, SETX, DNMBP, MYO1D, PARP10, NMNAT2, RIMS2, SST, SNX16, MRTO4, RAB12, LHX5, CELSR3, FGF9, ANKRD24, RNF125, DCAF4, GET1, LTBP4, COQ5, NPM1, TRIM31, BACH1, ANKRD45, FAM53B,
KLF14, MYH14, DNMT3L, PMEPA1, KCNC3, BAK1, GLO1, PIM1, VSIG10, CTDSP2, OR4D1, ZBTB6, TFAP2A, SEC23A, NEFH, TPO, UCHL5, VPS33A, FCGR1A, RUBCN, PGF, RHCG, WNT7B, AANAT, STK32C,
MPIG6B, NIPAL4, VIT, IL17D, LRRC30, ACTB, RAPGEF1, OGDHL, BICDL1, LYRM7, RBMXL2, CCNQP1, ARL15, NABP1, C11orf24, SLC31A2, PHYKPL, RALGPS1, SNRPF, NOTUM, FZD2, L1CAM, SLC24A2, PTMS, MDGA1,
EFNB3, CAMTA1, SSBP3, LY86, SELENON, HELZ, PRELID3B, NEUROD2, CLK2, SLC5A3, KCNG1, SRRM3, TMEM121, MGA, TERC, RD3, FAM107B, LEFTY2, SLC25A26, STN1, PCBP1, HPCA, SULF2, KIRREL2, MLF1,
LOXL4, SYTL1, SSR3, ARHGAP35, HCN2, RND2, ZFAT, SHPRH, MMRN2, ARAP3, ACER2, MAP3K2, CEP70, SPSB4, SPMIP8, E2F2, LRRC25, RALB, TULP1, RHOF, SULT6B1, SNX10, PPFIBP2, TMCC3, HHAT,
ACSL6, CCDC40, ARHGEF38, SRM, PRRT3, URI1, STX1A, POLR3GL, MIR145, TRIM44, LAMP5, SLC8A2, TMEM232, MYO1H, KIF14, PRMT8, KANK1, POFUT3, GPR137C, CTNNBL1, SLC1A5, ANO6, LPCAT3, CYTH1, MIR9-3,
PTP4A2, AACS, KCND3, GAD1, RPL38, MAP9, RNF223, ARMH4, ADGRA2, CDK1, RFNG, UMODL1, C14orf93, SLC22A16, IL31RA, H2AZ2, SRRM1, HMBOX1, ETV4, PACRG, ZNF787, MIR582, MYOM3, GLRB, LRFN3,
LRAT, RCC2, DCAF11, DENND2C, EPOP, SPTBN4, HSP90AA1, FRA10AC1, INPP5A, SOD3, SULT4A1, TASP1, LRRFIP1, ATP5PD, LRRN2, HPX, CARTPT, PGGHG, PHACTR4, ZEB1, AMBP, GLS2, EVX2, ASB1, PLPPR1,
ANGPT4, CIRBP, SPDL1, CPLX2, BORCS6, MBL2, TNFRSF19, ANKRD52, ASL, ZYG11B, KATNA1, NCOA3, P2RX6, TRA2B, OPA1, EPHX2, MAPK9, TTC9B, PEX14, DISP3, ZCCHC7, MELK, NPTX2, SAP130, TM9SF4,
GABRG2, CPNE9, NUP42, KCNK12, KLHDC7A, ATL2, PIAS2, ZRSR2P1, YWHAZ, MIR708, TMEM86B, MFAP5, LSM14A, HMGA1, BOK, IZUMO2, SNORD70, SLC38A1, DUSP1, LGI1, MTSS1, COX20, DNAJC18, TMEM217, ARK2N,
NFAM1, JOSD1, PTP4A1, ATP6V1H, DGKZ, ACE, PURA, GNAI1, CHRD, MATN4, MTRFR, MRPL32, GDAP1L1, CEP131, PPTC7, HADHA, RFXANK, DHDH, DLGAP3, DNAH10, MEX3D, LRP11, HEBP2, CHD9, DBH,
CPNE4, AJAP1, MFNG, IGF2BP1, GALNT9, DAB1, PPM1B, CNOT4, CYB5A, NUDT5, XXYLT1, PTGIS, FBXL18, TPD52, N4BP2, DNAJB9, NCOA7, ING4, RBFOX2, SPRY2, RAPGEFL1, EPC2, MIR598, RABGGTA, DACT3,
ARHGAP11A, ATXN1, ATP8B2, HS2ST1, SPSB1, ARHGAP5, PZP, NSMCE3, TMEM191C, SGSM1, CA14, XYLT1, VAPA, STUM, SPTLC3, NAGPA, VPREB1, KSR2, MAP2K2, PLEKHG1, CLEC2L, NDUFB8, KCNE2, ARRDC5, XKR4,
PTPN11, JUP, H4C8, PIK3R5, DHX40, SMIM8, SHISA7, SP110, HAPLN3, CRYBA2, TTYH2, HMGCS2, DDC, GLRA3, PAX4, NAAA, SLC26A7, NFATC4, DGAT2, CDK15, MAPK8IP1, NOVA2, LY6K, DNAAF5, LIG1,
DRAXIN, ENPP7, UCN, FAM25C, SHF, MOS, ZNF770, VEGFA, FBXO45, LRIT2, LEMD2, AP3B1, SKAP1, PAG1, SNCG, SPOP, SLC17A7, CSRP1, FOXP4, AMPD3, MBOAT2, CATSPERG, SEC14L1, HES2, MAP4K3,
IHH, SCD5, PAX2, ATP6V1D, GPATCH3, AKIP1, KCNK6, GOLGB1, TLE3, CNN2, CMKLR1, RRP1B, CD8A, ATF7IP, KLF12, HES7, TRIM27, NDUFB4, RACK1, RCOR2, MLANA, ABTB3, ANKS1B, OMA1, CIT,
CD2, DDHD1, PLCH2, ENC1, RAB2A, NFKB2, PSMD3, TTYH1, TRMT6, GPBP1, SLC13A3, ADRB3, PPP1R12C, ASNS, EGLN3, RASGRP3, ATXN2, SYT6, JARID2, GABBR2, ROBO1, INTS12, CBLL1, BASP1, NGFR,
PANK3, TRPM3, DBX2, PIGH, NARF, EIF3I, PSMB2, GYG1, THY1, TMPRSS11A, PREX2, GRIN2C, GAA, CHST8, DDX52, KREMEN1, BCAN, ZNF638, KALRN, RPRML, PIRT, PLA2G2E, PEBP1, TLR2, PSMB7,
RYR1, PALM3, IRF5, VWA8, HECTD2, NLRP6, ZFP64, CCDC63, PISD, ABCD4, BANF2, RHPN2, PPM1A, ST8SIA4, CRHR2, MRPS18C, FBXO46, PRKCZ, KLC1, BCDIN3D, MRPL12, FGF4, MIR137, H1-3, MTA3,
VPS16, VRK1, DOC2B, DAO, KRT86, MZT2A, GIT1, ZNF706, VRK3, SLC8A3, SYT3, RSPH1, SLC29A4, TMEM131, DYNC2LI1, FAM43A, ZNF639, ABCC12, TSPYL1, TRIM52, KIAA1328, FABP6, FGR, DLGAP2, ALK,
TNRC18, NRXN3, TAF1B, MIR150, VANGL1, MIR192, RSPH14, CD300LF, TIMM21, SIX6, ADGRB1, CASTOR2, ZNF407, LY6E, STX2, TNIK, ZNF213, ERICH4, PMP22, MIR2861, RPL18, PIGN, ZFPM1, VWA5B1, MRPL52,
RETREG1, EMP3, EID3, MYO1B, ARHGEF19, RNU12, NEUROG3, ZC3H14, MYL2, TEKT2, NIPSNAP1, TCF19, SNX9, AURKAIP1, SULF1, ARL3, DCTN2, TMEM198, CLEC11A, DHDDS, CDH9, AP3B2, CPLANE2, PHTF2, SNHG10,
SNRPE, RAB2B, ZFYVE27, SIPA1L3, CDK11B, ARAP2, ANO1, MRPL44, ENTREP2, PTPRN, RAP1GAP, GAK, ADGRD1, ERICH1, MYT1L, TSHZ3, TBCD, TINF2, ZC3H15, SENP3, ZNF740, TAS1R3, CHRAC1, POLR3E, LRTM2,
ARL5C, BTRC, VGLL3, PHYH, KMT2E, STX11, SRD5A1, SYT9, CCN2, UBAC2, TRMO, GALNT10, ADGRA1, HIPK4, CDCA8, TMEM63B, TNS3, SLC52A3, H2BC15, CD244, JAKMIP1, H2BC9, EML2, PIGL, SBK1,
CD9, INHBB, PTPRN2, ILDR2, BTBD18, PLPP3, DYTN, SHE, VWC2L, COX10, ALKBH5, LETMD1, DERL3, PPM1F, C17orf67, CD300A, PMAIP1, CARMIL1, ACCSL, EPHA2, PSME3, MRM1, DDIT4, REST, MN1,
EID2, CCL26, MBD4, MAP1LC3A, CALN1, USP24, TBC1D15, SCNN1A, DMRTA2, CRLF2, TMCC2, NDUFS7, PLXDC1, RPS6KA1, NMS, SALL3, ANKS6, BZW1, CDC42EP5, NAP1L5, CDC42EP1, ZNF251, ZMAT3, DBX1, IGFBP4,
YEATS4, SLC35G1, ITPR3, GOT1, ZNF710, TGIF1, KCNN1, CDH10, SLC17A6, SUDS3, BCL3, CDKL2, TOB1, AFF1, HNRNPD, NEK8, TTC23, DDR1, FERMT2, NFE2L1, CLDN14, KCTD6, MAN2B2, SHOX2, ETNK1,
FAM3C, CPN2, TTC39B, REEP3, PPP1CC, CRIP2, CCL17, GET4, CCKAR, GTF3C4, SGTA, RPP25, PDE2A, CDK5R2, SYPL1, PCDH1, TRIM62, RABAC1, TK1, BAIAP2, ADAM7, FGD5, HSBP1, BCL2L11, HSPB9,
PAGR1, PRF1, PHETA1, TOR1AIP2, LRIG1, CEP20, KLHL38, MMP19, POLR2E, SSTR5, HELB, RUMY1, CIROZ, XBP1, WAPL, RANBP6, VSTM2L, KDM4A, MED13L, INSM2, CACNG1, FBXW11, BICDL2, SERPINA1, ASRGL1,
RBM45, DLX3, ROPN1, TTLL12, RAD23B, TIAM2, MTDH, HAAO, LMO2, GRM4, H3-3A, C16orf95, NAPRT, KYAT3, ZDHHC22, DNAJC5, MDFI, GPX5, MED23, FIZ1, IGSF21, SLC61A1, SSC5D, USP30, SRGAP3,
AAAS, MRM3, MTCH1, LIMK1, ACTN1, GJB3, ZNRF4, C22orf23, CLMN, DSTN, ZNF616, TAB2, CBX6, TMEM151A, SCHIP1, SSC4D, CREBBP, MAD2L1BP, GXYLT2, PPIL1, LARP1, SRC, SLC35G6, TSEN2, RNF44,
NRTN, ACP6, EGR4, RUSC2, MBOAT1, SOX30, PLPP4, LASP1, DEFB128, DIRAS1, SLCO5A1, ID1, ZNRF2, USP5, INSYN2A, COCH, C19orf12, BEGAIN, MAP2K5, ST8SIA2, WDR20, CRMP1, TEPSIN, FAHD2A, CCSAP,
KLHL42, HNRNPLL, PCDHB1, C8orf82, SCRT1, STAT4, ADGRL1, RAB21, FAM114A2, RIMS4, MARVELD1, SPATA21, CCDC25, TMEM253, SP7, CACNG2, NCMAP, SLC6A11, MYCN, FAM13C, ATP6V1B1, ASB2, SLC46A3, MIR218-2, ACTR2,
UNC93A, HEXB, RESP18, CDX2, FRRS1L, CHST9, PIK3C3, TXNRD3, ZNF518B, ZNF281, SPNS3, POP5, NEUROD1, GIP, SEC14L4, CHGB, GPAM, MLLT6, RPA2, TFAP4, NDFIP1, CELF4, SRP9, APOL6, WDR73,
ZNF335, PEX5L, MAFF, CCDC184, NAP1L1, CACNA1I, SLC6A6, SNORA17A, CPNE8, SDHAF4, KMT5B, SH3BGRL3, CD83, PRRC2B, FAM219A, WDR7, CLIP3, MINDY3, ARL10, MIAT, SH3RF3, ENDOV, NOS1, LAG3, PITPNC1,
ARID5B, ZNF519, POLR1B, OSCAR, SLC16A3, CLVS1, GSX1, GAPT, PPP1R14B, EPCIP, SEC14L2, FGFR4, LYSMD3, ITGB3, C17orf75, PHLDB3, RPS16, PRORP, MALT1, KLF13, VPS13B, SEC23IP, CABCOCO1, ACVRL1, CLVS2,
LGI2, TTC39A, CYRIA, MAP4K4, PDCD6IP, TMEM200C, RXRA, EIF2AK4, TIGAR, SCARB1, TMEM64, FAM227A, ANGPTL6, DSCC1, ZMAT4, DLG2, PLEKHF1, MB21D2, CEP170, IGF2BP3, MVK, KIF5B, ABCA4, SACS, METAP1D,
CDH4, RBKS, SLC4A3, TSPAN33, MBP, HTR1F, MTCL2, VGF, NIF3L1, QRFP, STAC2, SYCP2, ADAM24P, ADAMTS4, ACP7, IER3IP1, PITPNA, THTPA, CAPN13, NPTXR, TCL1A, KLHL8, SMARCD1, CAPNS1, PPIF,
ZMYM2, PHC1, B4GALNT2, LAMA2, WDR5, GPR179, LRRC27, SPATA32, SCAMP5, GPR61, GLI2, TESC, CHN2, UBB, PRUNE2, ELAVL2, RBAK, IGF2BP2, DNAJB12, SPATA18, KCTD15, CKAP2L, CHMP4C, GOLGA7, APC,
KCTD20, RTN4, TMEM163, PDYN, CFAP206, NDUFAF4, CHP1, NCS1, ST8SIA3, CCDC174, ZFP82, SMYD1, MSL3B, ZDHHC12, GNA15, PTCH2, VTN, ABCB4, CGA, RTEL1, TTLL11, DNAJC24, NUDT19, POM121L12, DNAJC6,
RASSF3, WDR11, CCNE1, GPR180, CACNB3, SP3, ANXA4, AMER3, GCC1, ALDH7A1, PDZRN3, GRIK5, MKLN1, MIR31, CNEP1R1, DTD2, TCAM1P, NUMBL, RFX2, THOC5, PIK3R2, H1-2, CALM1, TRIO, CCDC60,
H4C6, GALM, MIR130A, FOXI3, CUX2, PCBP3, CYP26C1, SIK1, ARMH3, PRKRIP1, MYO10, SHROOM3, PCDHGB7, GPS2, UBXN10, PTGES2, NPAS1, HRH2, NNAT, GPRC5A, SERPINI1, CSF2RA, ID2, CRYBA1, IP6K3,
IQSEC3, ESD, KL, SLIT1, COMMD7, NACC2, ATP2B4, CERS2, KIAA2013, GABRB3, C1orf174, TAMALIN, KCNMB2, MIR129-1, C4A, H1-5, SHFL, PRR14, PLAU, B4GALNT1, FSTL5, ABLIM1, SERPINF2, CTDSP1, GRAMD1A,
SLC32A1, TDH, OPTC, ACER1, CERCAM, LRRC4C, RTKN2, STON2, AFG1L, PADI1, SNX4, TAFA5, TRARG1, KIAA1755, CACNG5, OXA1L, ESM1, PAPLN, PKDCC, GLP1R, TP53RK, H1-0, EPHX3, CREB3L2, TRMT44,
HES3, SEPTIN9, SLC2A1, TMEM256, OPA3, PDIK1L, ZMYND8, CAPRIN1, PITPNM2, THOP1, FAM241B, AKAIN1, TNRC6B, MTMR12, ALG10B, PLD1, TCEA3, MIR212, MIR760, PWWP2A, KLHL25, STK32B, ZNF644, NPDC1, SLC35D1,
ABCC4, SNCB, ZFP2, KIAA0232, RIMBP2, LOC101928991, NDUFA6, BOD1, ATP2A2, PCCA, CAPN11, EPHA8, RRN3, DYSF, LDLRAD3, TBL1XR1, DOK5, PPP1R13L, MEIS3, CAVIN4, EYA2, ADAD2, TMEM220, PLOD3, ITPK1,
DAP, MYB, DNAH2, ARHGEF10L, TTI1, WWC1, SORBS1, SOWAHA, CDS2, GGNBP1, STRIP2, CYP46A1, SETMAR, SPRING1, PCDH8, RIOK2, HSD17B14, SIAH2, SYMPK, CDK9, RAPGEF4, GRAP2, LCOR, CEP57L1, ATG2A,
PSD4, TBC1D30, EPHA10, DCHS1, STING1, PLCE1, PADI3, MIDN, UQCC6, VRTN, NOL11, PPP1R1A, BEST2, ALDOA, OTOP3, H2AZ1, EHMT1, NSD1, TSNAXIP1, ARMC9, DOCK9, MAP3K21, NOSIP, NXPH3, BTBD9,
PROM2, WDR38, GRID2IP, NTNG1, IGF1R, TRIM7, GASK1B, CLPTM1, TOP1, MRPS5, RPH3A, CBR3, GTPBP3, YY1, SEMA4D, GPR4, EPAS1, ADAM12, DTX4, COL6A6, NCAPD2, LBP, NRARP, COLQ, FGD2,
TPRG1L, SP1, ITSN2, NCAN, DIAPH3, CCDC158, FAM53A, NEMP1, NOCT, HMGB4, BCL7A, MGAT3, KLK14, SRL, DDX6, GLI1, CIPC, RBPMS, SLAIN2, ZBTB45, SLC7A14, FZD10, NUP160, RAB11A, KRT14,
WNT6, COL26A1, BBS1, SLC67A1, ATRNL1, ARHGAP24, LIN28A, HPDL, PHOSPHO2, P3H4, PVT1, NR5A2, NCF1, BRK1, RAB37, PRKCI, PAPOLA, ATP23, DENND1B, TCIM, RASGRP1, KLHDC8A, PABPC1, NIPBL, CFAP276,
RBFA, MCL1, INSL3, KCNS2, QKI, SIDT1, GSTZ1, F2R, ID3, GADD45A, GPD2, PGS1, ASIC4, PLEKHG5, KSR1, CLPB, SLC15A4, MYO1A, SELENOW, SLC7A1, RAB42, CTSD, CHMP5, ETS2, ST3GAL6,
LRRTM3, ATCAY, KCNA3, IRF2BPL, C1R, EXOC4, VDAC2, TEX101, FOXJ3, PLXNA4, RFC5, DACT1, SMIM23, ZAR1L, H2BP2, RGS8, CSTF1, TRAPPC1, MOG, MEI1, PDE4A, CCDC28B, MVB12B, SUSD6, MMP24,
NECAP1, LMNB1, ACACB, WDFY3, KRTDAP, DNPEP, GLRA1, PGRMC2, KCNJ6, SPIRE1, PTPRD, TMED9, MGAT5B, XPO1, PARP1, PDE9A, CDKN1A, TEX2, SLC16A14, RUNX3, NEDD4L, SZRD1, RRP1, ASF1B, POLR2J,
BBX, GLTPD2, MXD3, THRA, CHGA, STRAP, MCUR1, LHX2, EEIG1, HMOX2, LRRC61, RNF34, DYNC1I1, SEZ6, MAFK, DRGX, RGCC, ARRB1, SLC29A1, HPS6, NID2, GRIA1, AGTPBP1, OLFM4, ZNF746,
STARD10, TOP2B, SEC31A, SEZ6L2, LDHD, PHKG1, PAX5, METRN, PRDM5, CAMKMT, SPECC1L, AIPL1, DPPA3, KIF1A, ERRFI1, PSD2, DENND5B, LAMC1, INSM1, TERB2, CYB5R1, CSNK1E, ALPL, EDEM1, GORASP2,
MRM2, FAM151A, RXFP2, NINJ2, SLCO2B1, TMEM145, COL4A1, UBXN1, RTN2, TMEM115, LRP3, EPM2A, RABEP2, CPZ, RPS21, PI4K2B, ATP5MC3, FLNB, ANGPTL7, TEX44, GRK3, PHF20, ATL1, RPS10, PTPRF,
GDAP1, NPPB, EFCAB6, CHCHD3, NR1D1, TAF8, LEMD3, SMPD4, AP1M1, GPATCH2L, COX19, ZBTB43, AARS2, CLDN3, VWF, SMURF1, SORCS3, SLC5A11, PINK1, SYNC, MAB21L2, SLC6A5, SNRNP200, NOP14, GFRA1,
USP33, RTBDN, CCDC6, INTS13, ELAPOR1, POU4F3, WEE1, HTR7, ZNF326, ADRA2C, TSPAN15, GPR141, SGK1, IFNK, BARHL2, NAGLU, TAC4, CALB1, SCARB2, COPS6, ZBTB8A, PRDX5, ZNF354C, LYPD5, BRINP1,
TUBE1, PAK1IP1, RFX8, PAX8, RAD51, RND1, FAM161A, NTRK2, PITX3, ROMO1, RBPJ, TREM2, COL11A2, PCSK6, KHDRBS1, CDH26, DNAJC12, FANK1, PSMF1, ARMC12, ACTG1, FOXD3, NXPH1, MTERF4, TBC1D1,
TSEN54, MIER3, PDE8A, SOX5, FAM163A, INF2, UNC5CL, EPHB2, VPS26C, SPRED3, GPA33, SNX24, KLF3, IGSF10, LINGO2, TGFB2, HSPB1, CFAP45, BMAL1, SOCS2, SYNGR4, ANKRD33, MAPK8IP2, AUTS2, DIDO1,
ZNF518A, TBKBP1, RNF2, SLC25A31, TMEM50B, TLCD1, CBX5, PAQR8, AP2A1, SLC34A3, S1PR1, ZC3H12A, VIM, FOSB, NIBAN2, PAK1, FIGNL2, SAMM50, VIP, CCDC110, TMEM150C, RELN, RAI1, DAZL, ZNF280B,
DISP2, KAZN, DLG5, C1QA, CTBP1, ZNF274, PRR5, EPHX1, CCR7, KCTD7, COMTD1, SCN10A, CSNK2A1, MYO18B, TMEM50A, AZIN1, ELK3, B4GALNT3, SMTN, NUAK2, POMC, DSG3, KRTAP10-7, LFNG, EZR,
FGF5, RRS1, CACNA1E, FBXO2, NCLN, FSCN1, NRG2, NECTIN2, PRDM14, FCHO1, BDKRB2, GALR1, CD320, RHBG, TMEM132C, RRM2B, C9orf152, MZT1, PRDM2, NUP210, CACNA1H, ZNF442, CDX1, ARC, CENPV,
RNF144B, LCK, ARRDC3, IRAG2, AFG2A, TCHP, HIC1, KCNH2, BCAP29, SOAT2, MIR205, GTF2IRD1, HCRT, TMEM212, FAM167A, SSBP4, FAM171A2, ESRRB, ZNF91, TBC1D32, CCND1, MYO18A, LRRC20, R3HCC1L, ARHGAP27,
RILP, RHBDL3, IPO5, RELL1, MATN2, TCF7, SKI, MORC1, TMEM106A, ASIC1, NGDN, APAF1, RABIF, FRAT1, NR2E1, IGSF8, CALD1, RPS24, C9orf50, TNR, MC3R, SLC12A5, MRPS6, GFOD1, SPOCK2,
TMEM134, YWHAQ, SEMA3D, UGGT2, UVSSA, SYNDIG1L, NFIC, MIR129-2, MIB2, ATXN7L1, RHD, TUBA1A, RDH13, UBE2QL1, EMB, RPAP3, N4BP1, NPHP4, IL9R, ZDBF2, RIOK1, FLRT1, PTHLH, INSYN2B, LHFPL7,
NR4A1, MADCAM1, SEMA5B, GAD2, OVOL1, MAPKAPK5, DLGAP4, SERINC2, SPOCK1, PARD6B, MYL10, TMEM131L, MARCO, RPL5, TRIM9, IQSEC1, SPRY4, SLC38A9, ZNF365, GAS2L3, RAB11FIP4, MLXIPL, PIK3IP1, QPRT, NRXN2,
GTF3A, GRIP1, CCDC57, EEF2KMT, ACTN2, PRPF18, DPM1, ECE1, H2AB1, FIGLA, SMOC1, KLHL29, IFFO1, ZKSCAN2, WASF2, CD300E, EIF4G1, RNF130, TBC1D5, GOLGA7B, TRIM72, WWP2, LYNX1, AKTIP, SLC35B4,
MIR802, HLA-A, TNFRSF1B, CDKN2B, OTUD1, PPP2R5C, TUBB3, RTP1, E2F7, AZIN2, IKZF2, KCTD5, CPSF6, PPCS, CTBP2, CIMIP5, PPP1R9B, KCNIP1, ZNF565, HM13, TPP2, MKRN1, KCNJ15, ADAMTS14, CXCR1,
TWSG1, IPMK, KDM4C, OAS2, HAPSTR1, LIFR, PPP2R2C, FBXL7, FAM131C, EIF4H, IL5, PXMP4, KIFAP3, FOXL3-OT1, TMC7, ZFR, COL18A1, PPP4R1, TMED2, SYT15, TMEM120B, TP73, HTR5A, CAPZA3, POLR1HASP,
ZC3H13, PPP6C, CACNA1A, HHEX, TADA1, ZBTB24, L1TD1, RAB39B, KLC2, MIR9-1, FAM216B, YWHAH, VTI1A, LRP1, ENSA, BHLHA9, SLC26A10P, DMRTC2, TBX6, JAM2, ICA1L, ZNF689, KLHL7, SNAP25, JAK3,
RANBP3L, LAPTM5, RGS6, CLDN5, FICD, MAD1L1, PP2D1, TMEM126A, TFAP2C, SLC7A7, OR1D2, TMX1, XKR7, EFR3B, PCIF1, UPK3B, FGF19, SLC25A22, RPS14, PRKCB, HS3ST2, BHLHE23, SMPDL3B, MSI2, SNAPC3,
ZNF691, CRHR1, SOCS3, TIAM1, LSM6, TMPRSS6, NRG3, GLRX5, OTUD7B, SLC23A2, NDUFB5, PLEKHF2, TNFRSF21, HAS3, MYT1, ZBTB7C, LRRC52, GADD45B, METTL16, RNF32, B3GLCT, KIF22, MAPRE3, SCD, FGF17,
PAH, RBFOX3, TSC22D1, TSPAN5, PPP1CB, LGALS12, CCDC167, MYO1E, GAL3ST3, FBLL1, NECTIN1, MTUS2, MMP28, PTCHD3, NRSN2, SLC35D4, ADRA1A, ACOT6, SOWAHB, CHMP6, TCFL5, FBRSL1, YIF1A, SOX14, RBM19,
SHQ1, HEATR5A, ZNF385B, ATP6V0A2, CNOT10, PSMD12, TMEM126B, ST6GALNAC5, NPTX1, PHF2, HSD17B6, DLC1, CYTH4, SPPL2C, MIR339, CASZ1, BMP7, SPTSSA, SLC38A4, PSEN2, SYT1, SLC17A9, CENPA, LRRC4, MANEAL,
MIR30B, MMS22L, MKX, PLXNB2, PXK, IL6R, NUFIP1, SNX18, CDK4, BBS10, C11orf86, UBR7, RGR, SKA1, SNORA26, EIF5A2, MOB1B, UBE2K, ZNF169, SMIM12, TTC22, PIK3AP1, SLC33A2, UTP25, RAMP2,
VAMP3, RBX1, CHL1, LHFPL3, MICU1, ATP2B2, SYDE2, FER, CDR2L, TMCO5A, SH3PXD2B, CBLN4, PEF1, PHF21B, KAT2B, KIF27, LHFPL4, MESP1, PRDM16, SMG6, CENPF, UNC79, ZNF385A, HASPIN, RARG,
CABP1, ARL6IP6, SNORD12, PTOV1, SPHK1, RAB11FIP3, CCND3, TOM1L2, CCDC73, FOXO3, METTL6, ABHD17A, HSPA5, SGSM2, TENM4, DCTN6, KIF26A, CHD5, SNORD58B, MSMB, PATZ1, RIN1, TEX264, HSPG2, MOV10L1,
RPS19BP1, STAT5A, POU3F1, COL13A1, C9orf72, CCER2, SCARNA17, RAD21L1, TESK2, MANBA, ADGRG1, NEFL, RFC2, MFAP1, GNB4, NATD1, ZBTB18, PPP1R26, CCDC47, DEGS2, UBALD2, SWSAP1, BIRC3, CDC123, GOLM2,
MICAL1, TRIM56, KRAS, A4GALT, CREB3L3, AKAP13, IDE, RELL2, HERC1, DHX35, CYBRD1, PNP, COXFA4L3, ADCY5, MEG3, EDNRB, CPT1B, TMCO1, ERI3, YDJC, CIAO2A, SNORA47, KCMF1, TRIM50, EPB41L1,
WNT2B, SYT7, SPATA2, EXTL3, HYCC2, PPP1R14A, NAV1, SVIL, CPT1A, HDGF, PPM1E, PRAP1, GPAT2, TMEM247, YPEL5, MED4, C20orf96, PODXL, SOST, NCBP2, ALOX5AP, SERTAD4, HNF4G, CNGA3, DLG1,
MCM10, RAB14, MRPS33, NXPH2, LOC730159, HTR3A, SIT1, TIMCC, TRIM17, CCL2, CACNA2D4, MXD1, ITGB6, AGO4, SLC19A1, B4GALNT4, ASB17, CEP55, COL16A1, H4C2, AHDC1, TCP11L2, MLXIP, TCP11, CPM,
ALB, MTCL1, PECAM1, ELOB, CCND2, STMN3, EIF2D, TLE5, DMRT1, FES, C5orf52, SNORA31, OLFM3, NANOG, RREB1, RND3, BRINP2, ZNF628, SRRM4, TBATA, EXTL1, KCNH3, TXN2, DRD3, VDAC1,
DUSP3, SERP2, ODAD4, SMIM14, SHANK2, SLC2A9, SAP25, DPP6, CTC1, TFB2M, KCNN3, BMPR1B, AFMID, PSMA6, HYCC1, NARS2, APOB, TLDC2, ATP8B3, TULP4, ARHGEF28, GRIFIN, TATDN2, PARP9, TBX21,
CCNL1, RNF41, WASF1, FZD5, CHRNA1, SCUBE3, PTGES, MTCL3, HNRNPA3, RLBP1, SLC47A1, CPNE5, HOMER3, ELP6, TNS2, SKOR2, SLC10A7, DNAI7, COPS7B, ADRA2A, UFSP2, RTF1, ZNF217, BPIFB4, TBC1D14,
GNG4, IFI27L1, FAM43B, L3MBTL2, HGH1, BIRC6, PIK3CG, RYBP, THOC1, ANK1, AEBP2, RNF19B, NRROS, LGR5, RAP1B, CADM3, PSIP1, BDH1, VSTM2B, PHYHIPL, TMEM44, NDUFS1, C1QL2, DYM, VGLL4,
OTUD4, WNT4, CDC42SE2, RNPEPL1, PRR19, DNASE1, SNORA24, ANKRD37, DNAH8, SLC25A3, SOX4, TCERG1L, TPK1, GSC, ZNF512B, C18orf54, BCL11A, PNOC, SCN8A, HESX1, SLC39A3, ABHD17C, DRD2, SLC8B1, SLC2A8,
TUFM, CAMK2G, GPR158, ELP4, CTIF, TRIM25, HEATR1, C2orf42, CTXN2, MIR139, CRY1, TIMP3, MAPKBP1, NPC1L1, PCBD1, PTPRJ, FITM2, MIR346, HECW1, CREB3L1, MNT, NRCAM, DARS1, POU2F2, SGPP1,
MTF1, ABHD2, PEG10, CLPS, DRD1, CCDC162P, D2HGDH, CPN1, EEF1AKMT1, GPR68, TDRP, ISG20L2, SAP30L, GABBR1, FABP3, TENM2, ERC2, YIPF5, PRDM11, CXXC5, CYB5R4, ATF4, LURAP1L, SIRT4, YBEY,
GLT1D1, DERL1, EIPR1, XPA, LIF, SLCO3A1, TRIP12, NFKBIA, SLC38A2, SLAMF9, STMN2, RASL11A, SLC22A12, CACNG3, RWDD3, CEP19, BRMS1L, MIR33A, SOBP, MACROH2A2, ATP5MC1, UPP2, PLEKHH2, TXNL1, MAN1C1,
TCTN2, GSTP1, FKBP5, GOT2, PTPRU, ACCS, RNMT, NFATC2, MGARP, MATN1, GBX1, POLR3H, SACK1D, INTU, TTC29, H1-1, RAB3IP, SLC17A5, EEF1A2, CHST3, MEX3B, PBX3, SEC22A, POLR2B, TRIM24,
CBLC, CEP78, DYRK1A, PTGDR, FOXO6, SUN1, NAA25, OTOG, PLXDC2, CA4, MORN1, MEIOC, RRAGD, SLC24A5, SYK, HDAC2, FAM78B, RNF168, INTS1, TMEM132B, BCL9, TSACC, ADCYAP1, COQ8A, POU6F1,
RHEBL1, USP22, AMPH, SLC2A3, BTN2A2, HMG20B, GRIN2A, SCNN1G, ACBD4, RHBDD2, TCF15, RUNDC3A, FAM8A1, ENAH, PACSIN1, ATP9A, NAV2, TMEM35B, SUN5, KPNB1, GDF15, NTSR2, FBXO27, NAB2, POPDC1,
ZNF790, GUCY2D, RIMS3, FUT9, CGRRF1, EXOC6B, NEURL1, SALL4, NUDT1, IRX2, ZPBP2, COL5A1, GRHPR, H4C4, POU3F2, FSAF1, OTULINL, RIPPLY3, PALM2AKAP2, RNH1, WIPF1, TPD52L3, GPRC5B, POU2F1, FBXO28,
INA, CIMAP1C, C17orf100, CFAP70, SASH1, VTCN1, MEF2D, WHRN, SAYSD1, GMPS, CHRM4, CRTAC1, BSN, ZBTB10, IER5, RNF17, SEC14L3, ARID3A, USP6NL, GPR6, UTF1, UNC119B, SPPL2A, PRPSAP1, ENHO,
ARHGEF3, NRF1, ACRV1, FXN, FGF14, SPDEF, KYNU, HRK, ASIC2, BARHL1, S100A7A, CELSR2, PPID, CHURC1, MYBPC3, SYT2, CPD, ELFN1, B3GNT6, ZNF646, TMEM121B, KIAA0753, MRPS31, KNL1, TSHZ2,
PTK2B, CENPS, PREX1, CAMKK2, PCNX1, SLCO1C1, PTPN20, GPR37L1, ATF7IP2, SMARCAL1
